Emery-Dreifuss muscular dystrophy
Rattus norvegicus, Rat Genome Database disease ontology annotations

A muscular dystrophy that chiefly affects muscles used for movement (skeletal) and heart (cardiac) muscle.

Identifier: DOID:11726
Synonyms: benign scapuloperoneal muscular dystrophy with cardiomyopathy; benign scapuloperoneal muscular dystrophy with early contractures; EDMD; Emery Dreifuss syndrome; Emery-Dreifuss type muscular dystrophy; humeroperoneal neuromuscular disease
Parent terms: is a muscular dystrophy
Child terms with annotated genes: scapuloperoneal myopathy (4); X-linked Emery-Dreifuss muscular dystrophy 1 (3); autosomal dominant Emery-Dreifuss muscular dystrophy 4 (2); autosomal dominant Emery-Dreifuss muscular dystrophy 5 (1); X-linked Emery-Dreifuss muscular dystrophy 6 (2); autosomal dominant Emery-Dreifuss muscular dystrophy 7 (1); Autosomal Emery-Dreifuss Muscular Dystrophy (3)
Evidence codes: ISO sequence orthology; ISS sequence or structural similarity

Genes annotated directly (18):
- Arhgap4 (Rho GTPase activating protein 4): ISO from ClinVar PMID:10480214
- Avpr2 (arginine vasopressin receptor 2): ISO from ClinVar PMID:10480214
- Dnase1l1 (deoxyribonuclease 1-like 1): ISO from ClinVar PMID:10480214
- Emd (emerin): ISO from CTD; ISO from ClinVar PMID:10220866; ISO from ClinVar PMID:10323252; 1 more
- Fhl1 (four and a half LIM domains 1): ISO from ClinVar PMID:25741868
- Gdi1 (GDP dissociation inhibitor 1): ISO from ClinVar PMID:10480214
- Gtpbp1 (GTP binding protein 1): ISO from ClinVar PMID:16783378; ISO from ClinVar PMID:17576681
- Hcfc1 (host cell factor C1): ISO from ClinVar PMID:28492532
- Idh3g (isocitrate dehydrogenase (NAD(+)) 3 non-catalytic subunit gamma): ISO from ClinVar PMID:10480214
- Lmna (lamin A/C): ISO from ClinVar PMID:10080180; ISO from CTD PMID:10814726; ISO PMID:12196663; 8 more
- Lztr1 (leucine zipper like post translational regulator 1): ISO from ClinVar PMID:24362817
- Srpk3 (SRSF protein kinase 3): ISO from ClinVar PMID:10480214
- Sun1 (Sad1 and UNC84 domain containing 1): ISO from ClinVar PMID:16199547; ISO PMID:22541428 | severity, ISO PMID:22541428
- Sun2 (Sad1 and UNC84 domain containing 2): ISO from ClinVar PMID:16199547
- Syne1 (spectrin repeat containing nuclear envelope protein 1): ISO from CTD; ISO PMID:19008300; ISO from ClinVar PMID:25741868
- Syne2 (spectrin repeat containing nuclear envelope protein 2): ISO from CTD
- Tmem43 (transmembrane protein 43): ISO from CTD; ISO from ClinVar PMID:25741868
- Zmpste24 (zinc metallopeptidase STE24): ISS from MouseDO

Further genes annotated to more specific terms (4):
Mir208b, Myh6, Myh7, Tcof1
